Organism: Homo sapiens
Source: miEAA, miRTarBase mature

microRNAs (6):
- hsa-miR-1228-3p
- hsa-miR-222-3p
- hsa-miR-2355-5p
- hsa-miR-26b-5p
- hsa-miR-6814-5p
- hsa-miR-711

microRNA set: OAZ2
